Gene list: positive regulation of protein-containing complex disassembly
Species: Homo sapiens
Database: Harmonizome dataset GO Biological Process Annotations 2023
Description: Any process that activates or increases the frequency, rate or extent of protein complex disassembly, the disaggregation of a protein complex into its constituent components. (Gene Ontology, GO_0043243)
Link: http://amigo.geneontology.org/amigo/term/GO_0043243
Set type: biological process
Association: gene-biological process associations from curated gene annotations
Measurement: association by literature curation

Genes (15):
- IGF1R (insulin like growth factor 1 receptor)
- FYCO1 (FYVE and coiled-coil domain autophagy adaptor 1)
- JMJD4 (jumonji domain containing 4)
- ADRB2 (adrenoceptor beta 2)
- TOM1 (target of myb1 membrane trafficking protein)
- BNIP3 (BCL2 interacting protein 3)
- UVRAG (UV radiation resistance associated)
- SLN (sarcolipin)
- SMCR8 (SMCR8-C9orf72 complex subunit)
- TNF (tumor necrosis factor)
- INSR (insulin receptor)
- IRGM (immunity related GTPase M)
- CALCOCO2 (calcium binding and coiled-coil domain 2)
- SETX (senataxin)
- GBA1 (glucosylceramidase beta 1)
